Gene list: Oxygen Shortage in Myocardial Ischemia
Species: Homo sapiens
Database: Enrichr library Elsevier Pathway Collection
Set type: genes taking part in a curated pathway
Resource: http://www.transgene.ru/disease-pathways/

Genes (20):
- ACTC1 (actin alpha cardiac muscle 1)
- ATP1A1 (ATPase Na+/K+ transporting subunit alpha 1)
- ATP1B1 (ATPase Na+/K+ transporting subunit beta 1)
- ATP2A1 (ATPase sarcoplasmic/endoplasmic reticulum Ca2+ transporting 1)
- CACNA1C (calcium voltage-gated channel subunit alpha1 C)
- CACNA2D1 (calcium voltage-gated channel auxiliary subunit alpha2delta 1)
- CACNB2 (calcium voltage-gated channel auxiliary subunit beta 2)
- CYCS (cytochrome c, somatic)
- MYBPC3 (myosin binding protein C3)
- MYH6 (myosin heavy chain 6)
- MYH7 (myosin heavy chain 7)
- MYL2 (myosin light chain 2)
- RYR2 (ryanodine receptor 2)
- SLC2A12 (solute carrier family 2 member 12)
- SLC8A1 (solute carrier family 8 member A1)
- SLC9A6 (solute carrier family 9 member A6)
- TNNC1 (troponin C1, slow skeletal and cardiac type)
- TNNI3 (troponin I3, cardiac type)
- TNNT2 (troponin T2, cardiac type)
- TPM1 (tropomyosin 1)
